GO term: Arp2/3 complex-mediated actin nucleation
Species: Rattus norvegicus
Database: Gene Ontology annotations
Description: The actin nucleation process in which actin monomers combine to form a new branch on the side of an existing actin filament; mediated by the Arp2/3 protein complex and its interaction with other proteins.
Identifier: GO:0034314
Synonyms: actin filament branch nucleation; branched actin filament nucleation
Parent terms: is a actin nucleation
Aspect: biological process
Evidence codes: IBA biological aspect of ancestor; IEA electronic annotation; ISO sequence orthology; ISS sequence or structural similarity

Genes annotated directly (11):
- Actr2 (actin related protein 2): involved in, ISS; IBA; ISO
- Actr3 (actin related protein 3): involved in, ISS; IBA; ISO
- Arpc3 (actin related protein 2/3 complex, subunit 3): involved in, IEA; ISO
- Arpc4 (actin related protein 2/3 complex, subunit 4): involved in, IEA; ISO
- Iqgap2 (IQ motif containing GTPase activating protein 2): involved in, ISO
- Jmy (junction mediating and regulatory protein, p53 cofactor): involved in, IBA; ISO
- Magel2 (MAGE family member L2): involved in, ISO
- Trim27 (tripartite motif-containing 27): involved in, IEA; ISO
- Washc1 (WASH complex subunit 1): acts upstream of or within, ISO | involved in, IEA; ISS; IBA; ISO
- Whamm (WASP homolog associated with actin, golgi membranes and microtubules): involved in, IBA
- Wipf3 (WAS/WASL interacting protein family, member 3): involved in, IEA; IBA

Genes annotated directly: involved in, IEA; IBA; ISO (5):
- Arpc1a (actin related protein 2/3 complex, subunit 1A)
- Arpc1b (actin related protein 2/3 complex, subunit 1B)
- Arpc2 (actin related protein 2/3 complex, subunit 2)
- Arpc5 (actin related protein 2/3 complex, subunit 5)
- Arpc5l (actin related protein 2/3 complex, subunit 5-like)
